Organism: Homo sapiens
Source: Harmonizome dataset NURSA Protein Complexes
Set type: protein complex
Association: protein-protein complex associations by identification of protein in complex recovered using IP-MS
Measurement: protein complex by immuno-precipitation followed by mass spectrometry

Genes (178):
ABI1, ACTB, ACTG1, ACTG2, ADD1, ADD3, AHNAK, AIMP2, APPL1, AZGP1, BAIAP2, BEND3, BOD1L1, BRK1, BUD13, C4A, CAD, CALML5, CCDC88B, CCT8, CDC5L, CHMP4A, CLCF1, COPZ1, CSTA,
CYFIP1, CYFIP2, DAB2IP, DARS1, DAXX, DCD, DDB1, DDX21, DDX5, DHX9, DNAJA1, DNTTIP1, DSG1, DSP, DYNLL2, EEF1A1, EEF1A2, EEF1E1, EEF1G, ELOB, ELOC, ENAH, EPRS1, EXOC4, EXOSC10,
FABP5, FLNA, FLNB, FNBP1, GZMK, H2AC7, H2AZ2, H2BC10, H2BC13, H4C1, HDAC2, HNRNPR, HNRNPU, HRNR, HSP90AA1, HSP90AB1, HSPA1A, HSPA1B, HSPA1L, HSPA2, HSPA5, HSPA6, HSPA8, HSPB1, IARS1,
IGFBP3, IGSF22, ILF3, JPT2, JUP, KARS1, LARS1, LCN1, LMNA, LYZ, MARCHF1, MARS1, MDC1, MIDEAS, NACC1, NCKAP1, NCKAP1L, NHS, NHSL1, NHSL3, NPM1, PABPC4, PCBP2, PDE3A, PKD1L3,
PPP2CB, PPP2R5D, PRDX2, PRPF19, QARS, RARS1, RASAL2, RGPD8, RPL10, RPL11, RPL12, RPL13, RPL14, RPL15, RPL17, RPL18, RPL19, RPL21, RPL22, RPL23, RPL24, RPL27, RPL27A, RPL3, RPL30,
RPL31, RPL37A, RPL4, RPL5, RPL7, RPL7A, RPL8, RPLP0, RPLP1, RPLP2, RPS13, RPS16, RPS17, RPS18, RPS2, RPS3, RPS3A, RPS5, RPS7, RPS8, RPS9, RUVBL1, RUVBL2, SEC16A, SEC23IP,
SHROOM3, SRP14, SRPK1, SULT1A3, SULT1A4, TPR, TRA2A, TRIM21, TRIP13, TRPT1, TUBA1C, TUBA3E, TUBB, TUBB2A, TUBB3, TUBB4B, TUBB6, TUBB7P, VASP, VIM, WASF1, WASF2, WASF3, WDHD1, WWTR1,
YBX1, YWHAE, YWHAG

Gene set: BL4960 (ABI1)
